Gene set: URB(WBbt:0006845)
Species: Caenorhabditis elegans
Database: WormEnrichr library Anatomic Associations WormBase 2018
Set type: genes associated with an anatomical structure

Genes (14):
inx-3, cho-1, unc-9, unc-17, flp-3, sox-2, inx-6, inx-12, ace-4, nlg-1, inx-7, ace-3, inx-9, coel-1
